Organism: Homo sapiens
Source: TargetScanHuman 8.0
Method: default predictions from seed matches in 3' UTRs; a lower score predicts stronger repression

Cumulative weighted context++ score -0.4 or lower (8):
TMEFF2, LMO3, EIF1, ARL1, CHODL, NLK, COMMD8, C1orf52

Score from -0.4 to -0.2 (57):
- ADIPOR1 (adiponectin receptor 1)
- AFTPH (aftiphilin)
- ANKRD34B (ankyrin repeat domain 34B)
- APP (amyloid beta precursor protein)
- ARL5A (ARF like GTPase 5A)
- BRI3 (brain protein I3)
- BRINP1 (BMP/retinoic acid inducible neural specific 1)
- BTBD3 (BTB domain containing 3)
- CCDC68 (coiled-coil domain containing 68)
- CDKN1B (cyclin dependent kinase inhibitor 1B)
- CMTM8 (CKLF like MARVEL transmembrane domain containing 8)
- CPE (carboxypeptidase E)
- CRLS1 (cardiolipin synthase 1)
- DUSP22 (dual specificity phosphatase 22)
- ENOX1 (ecto-NOX disulfide-thiol exchanger 1)
- FAM135A (family with sequence similarity 135 member A)
- FAM168B (family with sequence similarity 168 member B)
- GABRP (gamma-aminobutyric acid type A receptor subunit pi)
- GAD1 (glutamate decarboxylase 1)
- GCLM (glutamate-cysteine ligase modifier subunit)
- GGNBP2 (gametogenetin binding protein 2)
- HP1BP3 (heterochromatin protein 1 binding protein 3)
- IGSF3 (immunoglobulin superfamily member 3)
- KALRN (kalirin RhoGEF kinase)
- KCNMB2 (potassium calcium-activated channel subfamily M regulatory beta subunit 2)
- LMO7 (LIM domain 7)
- LSM14B (LSM family member 14B)
- MAB21L1 (mab-21 like 1)
- NFYB (nuclear transcription factor Y subunit beta)
- NUP62CL (nucleoporin 62 C-terminal like)
- PBX3 (PBX homeobox 3)
- PCBP1 (poly(rC) binding protein 1)
- PCDH8 (protocadherin 8)
- PDE4B (phosphodiesterase 4B)
- PI4K2A (phosphatidylinositol 4-kinase type 2 alpha)
- PLEKHA5 (pleckstrin homology domain containing A5)
- POU4F2 (POU class 4 homeobox 2)
- PUM1 (pumilio RNA binding family member 1)
- RCAN1 (regulator of calcineurin 1)
- RNF11 (ring finger protein 11)
- SCYL2 (SCY1 like pseudokinase 2)
- SGK1 (serum/glucocorticoid regulated kinase 1)
- SHTN1 (shootin 1)
- SLAIN1 (SLAIN family member 1)
- SLC25A12 (solute carrier family 25 member 12)
- SLC30A7 (solute carrier family 30 member 7)
- SUMO1 (small ubiquitin like modifier 1)
- TGFA (transforming growth factor alpha)
- TNFSF11 (TNF superfamily member 11)
- UBAP2 (ubiquitin associated protein 2)
- UBE2K (ubiquitin conjugating enzyme E2 K)
- UBE2Q1 (ubiquitin conjugating enzyme E2 Q1)
- ULK2 (unc-51 like autophagy activating kinase 2)
- VSNL1 (visinin like 1)
- YAF2 (YY1 associated factor 2)
- ZFP69B (ZFP69 zinc finger protein B)
- ZFPM2 (zinc finger protein, FOG family member 2)

Score weaker than -0.2, or not scored (423):
AAK1, ABI2, AC007405.2, AC026703.1, ACVR2B, ADAM10, ADCY6, ADGRL3, ADIPOR2, ADNP, AGO1, AGO2, AKAP11, ALS2, ANKRD28, APPL1, ARF6, ARHGEF11, ARHGEF37, ARID1B, ARNT2, ARX, ASB7, ATP11A, ATP13A3,
ATP1B1, ATXN3, AUTS2, AZI2, AZIN1, BAZ2A, BCL2, BEND4, BLTP3B, BMP3, BNC2, BPTF, BZW1, C17orf75, C6orf89, CABP7, CACNA1C, CACNA1G, CAND1, CAPS, CASQ1, CBFA2T2, CBX5, CCND2, CCNK,
CCNYL1, CDC27, CDC42BPB, CDC50A, CDCA2, CDH11, CDH6, CDK14, CERS5, CGGBP1, CHMP5, CHRM2, CHUK, CLLU1, CLPTM1L, CLSTN3, CLVS2, CLYBL, CNBP, CNTNAP5, CPEB3, CPEB4, CRACD, CREBL2, CSMD1,
CSRNP3, CTDSPL2, CTTNBP2NL, CUL2, CUL4A, CYTH3, DAB2IP, DAGLA, DCTN4, DCUN1D3, DCX, DDN, DGKH, DIP2C, DKK2, DNAJC6, DNMT3A, DOCK4, DR1, DSTYK, E2F3, EDA, EDEM1, EDN2, EEA1,
EED, EEIG2, EFCAB14, EFNA3, EGR3, EIF4E, ELAVL2, ELF1, EMC4, EML5, EMSY, ENAH, ENPP5, ENPP6, ENTREP2, EPHA5, ERBB4, ESCO1, ESRRA, ETV3, FAM199X, FAM204A, FAXC, FBRSL1, FBXO3,
FBXO30, FHL5, FLRT3, FMR1, FNIP1, FOCAD, FOXB1, FOXP2, FUBP1, FUT9, FZD5, G3BP2, GABBR2, GALNT1, GATAD2B, GCA, GDF6, GHR, GLCE, GLIS3, GMCL1, GNAQ, GNE, GOLIM4, GPBP1,
GPCPD1, GPR22, GPSM2, GRAMD1B, GREM1, GREM2, GRM7, GRSF1, HACD1, HDIP1, HDX, HIPK3, HK2, HMGCR, HMGCS1, HNRNPK, HSDL2, HSPA13, HSPA4, HTRA1, IFRD1, IGF1, IKZF2, ING5, INSYN2B,
IRF2BPL, JAKMIP2, JPH3, KCMF1, KCNB1, KCND3, KCNJ6, KCNQ3, KCTD12, KCTD3, KDM3A, KIF26B, KITLG, KLF11, KLF3, KLHL3, KMT2E, KPNA4, KRAS, LCA5, LCOR, LDHA, LDLRAD4, LIPG, LRP12,
LRRC4, LRRTM3, MACC1, MAML3, MAP3K2, MAP3K3, MAP4K4, MAP4K5, MAP7, MAPK1IP1L, MAPKAPK5, MBD5, MEGF9, METAP2, MEX3A, MFSD2A, MIDEAS, MITF, MKLN1, MMP14, MOB1B, MSL3, MTCH2, MTMR2, MXD1,
MYSM1, MYT1L, NASP, NCAN, NDST1, NEK6, NFATC2, NFIA, NFIX, NFKBID, NIPBL, NOL4, NPPC, NPR3, NR4A2, NRG2, NRK, NRP2, NSL1, NUDT5, ONECUT2, ONECUT3, OSBPL8, OTUD5, PACS2,
PALM2AKAP2, PALS2, PAPPA2, PARP8, PAWR, PCBP2, PCDH17, PCNP, PDE4D, PHACTR4, PHF12, PHF8, PHLDA1, PHLPP2, PIK3R3, PIP5K1A, PJA2, PLD5, PLPP3, PLPPR5, PNISR, POLI, PPARGC1B, PPFIBP1, PPP1CB,
PPP4R2, PPTC7, PRDM4, PRICKLE1, PRKAA2, PRKD3, PRPF40A, PRR12, PSMC6, PSME3, PSPC1, PTGR3, PTPRF, PXDC1, RAB2A, RAB3GAP2, RAB5B, RALGPS1, RAP1GAP2, RAP1GDS1, RASAL2, RBM24, RBM27, RBM5, RCN2,
REEP5, REL, RELCH, RFX3, RHEB, RIC1, RIPK4, RNF149, RNF152, RNF2, RNF214, ROCK1, ROCK2, RORA, RPP14, RPS27L, RPS6KA3, RSBN1, RSBN1L, RUNX1T1, SALL3, SBNO1, SEC23B, SEC63, SEL1L,
SEMA7A, SEPTIN7, SERTAD4, SESTD1, SETBP1, SEZ6, SGTB, SH2B3, SIKE1, SIN3A, SKI, SLC16A10, SLC22A23, SLC44A1, SLC7A14, SLC7A8, SLITRK3, SMAD2, SMAD3, SMAD5, SMC3, SMCHD1, SMURF1, SNX27, SOCS5,
SORCS1, SP8, SP9, SPRY3, SPTBN1, SPTSSA, SRGAP1, ST7L, STAG2, STOX2, STRN, STRN3, SUCO, TBC1D19, TBC1D4, TBL1XR1, TBX20, TEAD3, TET2, TGFB2, THSD7A, TIMP3, TM2D3, TM9SF3, TMEM106B,
TMEM164, TMEM242, TMEM33, TMEM65, TMX1, TNKS2, TP73, TRAPPC10, TRERF1, TRPS1, TSC22D2, TSPAN3, UBA2, UBE2B, UBE2F, UBE2W, UBQLN2, UNC80, USP15, USP6NL, VAPA, VAPB, VIL1, VSTM4, VWDE,
WEE1, WIPF3, WT1, XYLT1, ZBTB10, ZBTB16, ZBTB20, ZC3H12B, ZC3H7B, ZCCHC14, ZFAND5, ZFHX3, ZFP91, ZMYM2, ZNF148, ZNF207, ZNF24, ZNF280C, ZNF365, ZNF395, ZNF469, ZNF706, ZZZ3

microRNA family: miR-323-3p (seed ACAUUAC)
Members: hsa-miR-323a-3p CACAUUACACGGUCGACCUCU
